microRNA: hsa-miR-3144-3p
Species: Homo sapiens
Database: DIANA-TarBase v9

Targets supported by HITS-CLIP (213):
CHORDC1, PPTC7, OGFRL1, ULK2, EXOC1, RAPGEF6, BCAS1, HSPH1, LRRC7, RCHY1, GLCE, FBXO11, SLC2A3, RICTOR, RETREG3, FOLH1, EDEM3, USP47, ANKHD1-EIF4EBP3, SNRPD3, ZHX1, FAM135B, USP25, PCDH7, LUC7L3,
LRP1B, EIF1B, DIDO1, PI15, SF3B1, TRMT13, RAB12, RYBP, COPS7A, VKORC1L1, CDKN1C, ASH1L, PANK2, CDC5L, SLC2A13, FRS2, GRIA2, BCAP29, WDR26, TRIP11, MAGI1, SORL1, SP3, DLG2, PSMD4,
ZBTB11, UXT, DCAF10, CPSF6, CAMTA1, GABRA2, ANKHD1, SDCCAG8, HUWE1, MMUT, MED13, CAPZA1, PTP4A2, CRNKL1, PCM1, IRF2BPL, ELOVL6, ENSG00000255872, IKZF5, TMED7, STXBP3, HMGXB4, TBL1XR1, GRSF1, ITSN1,
RHOQ, NHLRC2, EZR, MACROH2A1, ZNF564, ZNF141, LRP2, SLC44A1, NFKBIZ, GPR63, ATP6V1B2, COBLL1, CLK2, YEATS2, MON2, ENDOD1, CHD8, SRR, AAK1, RCAN2, ENSG00000273217, RTN1, PEG10, ENSG00000269693, SYT7,
PDCD4, TEK, MATR3, STAG1, C1GALT1C1, ERBB4, N4BP2L2, GINM1, TASOR, CAMK2G, PON2, PPP1R9A, UQCC1, PRKAR1B, NDUFS1, FLNB, SEC62, USP40, NLN, MITD1, POLR3A, PSMD1, EDC3, FUNDC1, SCYL2,
FAM107A, ADCYAP1, TOMM5, ABHD12B, NAA15, YWHAZ, FAR1, SSH2, DUS4L-BCAP29, ZNF407, SYT17, ENSG00000291315, PARP4, PNISR, BBIP1, SMIM13, LRCH2, NEDD4L, IPO5, RGMA, EIF3L, SUZ12, PARP6, ZC2HC1A, HERC3,
HERC2, DOCK10, ENOX1, HOMER1, ZCCHC7, THYN1, MARCHF6, IL1RAP, HNRNPUL2, CWC15, CACNB4, CSTF1, ZC3H7A, AGFG1, MTUS1, FAM91A1, BCAR1, HNRNPDL, INSIG2, FAM47E, OLFM1, MSL2, PAFAH1B1, STON2, TNKS,
LRRC34, POLR2D, ARHGEF9, TXLNG, IARS1, NUFIP2, FAM47E-STBD1, NPIPA9, SNX13, ECI2, RPS6KA3, PHF20L1, TMOD2, EPHA6, PLPPR4, PPIG, PHF6, SIRT1, ELAVL2, GALNT1, PALLD, GAD2, DNAJA1, NACA2, LOC128092251,
HNRNPUL2-BSCL2, GPR158, ZNF711, ARAP2, MSL1, DHRS7, DRP2, GGT1, SUMO2, SOS2, PHC3, ATP6V1C1, ACAP2

Targets supported by qCLASH (1):
- ZNF12 (zinc finger protein 12)
